# GO0010594 regulation of endothelial cell migration

Organism: Homo sapiens
Source: miEAA, miRWalk GO mature

microRNAs (15):
- hsa-let-7c-5p
- hsa-let-7e-5p
- hsa-miR-10a-5p
- hsa-miR-125a-5p
- hsa-miR-128-3p
- hsa-miR-138-5p
- hsa-miR-17-5p
- hsa-miR-185-5p
- hsa-miR-193a-3p
- hsa-miR-21-5p
- hsa-miR-24-3p
- hsa-miR-331-3p
- hsa-miR-423-5p
- hsa-miR-7-5p
- hsa-miR-744-5p
